Gene group: 3M complex subunits
Species: Homo sapiens
Database: HGNC gene groups
Description: The 3M complex maintains microtubule and genome integrity. OBSL1 and CCDC8 form a complex with CUL7 and regulate the level and centrosomal localization of CUL7, respectively. References: PMID:24793695, PMID:30945686, PMID:40135784.
Identifier: HGNC group 3453

Members (3):
- CCDC8 (coiled-coil domain containing 8 subunit of 3M complex)
- CUL7 (cullin 7)
- OBSL1 (obscurin like cytoskeletal adaptor 1)
